# FKBP5

Organism: Homo sapiens
Source: Enrichr library BioPlex 2017
Set type: proteins that physically interact with the named protein or belong to its complex
Resource: http://bioplex.hms.harvard.edu/

Genes (30):
ABHD15, AGO3, AKT3, AMACR, ATG7, AURKC, CDK11A, CDK13, CDK15, CDK18, CDK3, CDK4, CDK6, CDK7, CDK9, CDKL1, CDKL4, CLK3, MAP3K6, MOS, NEK11, PDIK1L, PIPOX, PRKACB, PSKH2,
SGK1, STK11, STK35, ULK3, WDR90
